Organism: Schizosaccharomyces pombe
Source: PomBase single-locus phenotype annotations

Genes whose perturbation gives this phenotype (1):
- pin1 (peptidyl-prolyl cis-trans isomerase Pin1): pin1delta (deletion, Western blot assay) PMID:32282918

Phenotype: normal phosphorylation of RNA polymerase II C-terminal domain serine 7 residues during vegetative growth
A cellular process phenotype observed in the vegetative growth phase of the life cycle in which the phosphorylation of the serine residue at position 7 within one or more copies of the heptapeptide repeat (YSPTSPS) of the C-terminal domain of RNA polymerase II normal (i.e. indistinguishable from wild type).
Identifier: FYPO:0008034
Parent terms: is a normal protein phosphorylation during vegetative growth
